Peters anomaly
Homo sapiens, Orphanet rare diseases and associated genes

Peters anomaly (PA) is a congenital corneal opacity disorder characterized by a central corneal leukoma that obstructs the pupil leading to visual loss as well as absence of the posterior corneal stroma and Descemet membrane.

Identifier: ORPHA:708
Parent terms: is a Anterior segment developmental anomaly without extraocular manifestations

Associated genes (5):
- CYP1B1 (cytochrome P450 family 1 subfamily B member 1): disease-causing germline mutation(s), PMID:11403040 PMID:15621878 PMID:16735991
- FOXC1 (forkhead box C1): disease-causing germline mutation(s), PMID:9620769 PMID:11170889 PMID:12614756
- FOXE3 (forkhead box E3): disease-causing germline mutation(s), PMID:27218149
- PAX6 (paired box 6): disease-causing germline mutation(s), PMID:8162071 PMID:10441571 PMID:15090434
- PITX2 (paired like homeodomain 2): candidate gene tested, (not yet assessed) PMID:10051017
